regulation of cell fate commitment
Homo sapiens, Harmonizome dataset GO Biological Process Annotations 2025

Any process that modulates the frequency, rate or extent of cell fate commitment. Cell fate commitment is the commitment of cells to specific cell fates and their capacity to differentiate into particular kinds of cells. Positional information is established through protein signals that emanate from a localized source within a cell (the initial one-cell zygote) or within a developmental field. (Gene Ontology, GO_0010453)

Link: http://amigo.geneontology.org/amigo/term/GO:0010453
Set type: biological process
Association: gene-biological process associations from curated gene annotations
Measurement: association by literature curation

Genes (14):
- BMP4 (bone morphogenetic protein 4)
- CHD3 (chromodomain helicase DNA binding protein 3)
- CHD4 (chromodomain helicase DNA binding protein 4)
- DPEP3 (dipeptidase 3)
- GATAD2A (GATA zinc finger domain containing 2A)
- GATAD2B (GATA zinc finger domain containing 2B)
- GDF3 (growth differentiation factor 3)
- HDAC1 (histone deacetylase 1)
- HDAC2 (histone deacetylase 2)
- MTA1 (metastasis associated 1)
- MTA2 (metastasis associated 1 family member 2)
- MTA3 (metastasis associated 1 family member 3)
- RBBP4 (RB binding protein 4, chromatin remodeling factor)
- RBBP7 (RB binding protein 7, chromatin remodeling factor)
